# ZNF195 (zinc finger protein 195)

Organism: Homo sapiens
Source: ChEA3 tissue library, skin
Content: genes co-expressed with the factor in samples of this tissue

Co-expressed genes (300):
ATCAY, PIPOX, IGSF1, RIMKLA, ZNF724, NANOG, ZNF850, DRAXIN, SYNE4, PRDM14, ZNF90, ZNF253, VASH2, ZFP42, PCYT1B, LARP7, SALL4, CECR2, PCDH11X, ARID3B, DPPA2, ZNF714, GNG4, B3GALT1, CRIPTO3,
SNRPN, LIN28A, NAE1, NR6A1, GABRB3, TET1, ACOXL, FAM124A, JAKMIP2, TUNAR, ADD2, PIF1, WNK3, TERF1, CNTNAP2, LIN28B, NLN, ACVR2B, USP44, TRIM71, ZNF486, ZNF620, AASS, L1TD1, CD200,
ZFR2, CHST6, HMGB1P39, RND2, CRIPTO, CHEK2, RP5-1155K23.4, ZNF8, BNIP3P9, VRTN, SLC13A5, DNMT3B, ZNF876P, CRYGEP, RAB39A, RANBP17, ANKRD18CP, UNC13A, CRIP3, PDE4C, RP11-140C5.3, TLCD3B, GPR63, SLC2A14, ZNF738,
APELA, IGF2BP1, RP11-381E24.4, TADA2A, ADCY2, CCDC127, BEND4, GSTT4, ZNF549, SYT1, E2F5, AC018867.1, GULP1, ADGRG2, TPRKBP2, DPPA4, GRID2, UNC5D, ZNF483, RP1-85D24.3, ZNF525, TESMIN, DPRXP3, TEX15, SH3GL3,
KLHL23, PRM1, TAFA4, FUT9, CAMKV, KNOP1, ANKRD24, GALNT17, PIM2, PIWIL2, RIMS4, RP11-22B23.2, MSH6, ZSCAN10, IAPP, AL353898.1, WWC2, OTX2, KLKB1, POLR3G, C16orf89, JADE1, RPL39L, RP5-1053E7.2, ARHGAP8,
ZNF544, RPS20P22, AOX2P, ZSCAN2, XKR5, CENPV, NMRK2, TMEM67, RAB11FIP4, SCAND3P1, ZNF121, DHTKD1, RP13-539F13.2, RP11-124D2.7, PTCD3, SEPHS1, RPS4XP1, CH17-219N22.1, SUMO2P18, RP5-1198O20.5, AUNIP, IPO5P1, MSH2, SALL2, IGF2BP3,
NR5A2, ZNF875, PHC1, LCK, ZNF652P1, MYOZ3, MZT1P1, SINHCAF, PSIP1, FGFR4, RPL39P36, USP28, ZIC3, NDUFAF7, STMND1, ZDHHC22, KLHDC7A, RAB3C, AL360294.1, AC124312.1, STRBP, RAB17, SYT2, KIF1A, RPL23AP73,
AC010525.5, FUT1, COL9A1, SYT6, MAP10, MTF2, GINS1, ZNF551, DNAJB13, MYCLP1, PROKR1, ZNF29P, USHBP1, CENPVL1, RP11-141O19.1, ADGRV1, SPIRE2, BEND3, SLC39A10, PLEKHG4B, SPMIP5, KNOP1P4, ABHD1, RP11-397K18.1, RAB42,
JARID2, CEP76, SEMA6B, ZNF788P, CNMD, CASP16P, RP11-586D19.1, TMEM132B, UGP2, PDZD4, ATP1A3, SYT13, CLCC1, DHX36, RP11-232D9.1, ZIC5, TSEN2, SIGLEC8, PFDN4, CTD-2282P23.1, ZNF141, DAND5, HMGXB4, ZNF385C, RNFT2,
AC016712.1, RP11-524C21.1, MTMR2, CTC-479C5.11, IZUMO2, TMIGD2, ZNF93, TSSC2, FREM2, RP11-554D14.2, FAXC, ZNF286A, ZBTB3, MDS2, ATP1A4, ST6GAL2, LRRC36, RP11-64C12.3, TRIM24, ZNF814, TMEM266, SIGLEC10, ZNF813, SCG3, LL0XNC01-16G2.1,
HDAC2, BNIP3P37, RP13-130D24.1, RP1-261D10.1, ZNF589, HRH4, FZD5, SLFN13, RPS2P52, GP2, CALN1, JMJD1C, PHC1P1, CCDC157, HECW1, AP006285.1, AP006285.2, RCOR2, CALB1, TCAM1P, ANAPC15, SET, PDCD6IPP2, LGSN, CTD-2561J22.2,
HAMP, AC110926.4, SLC24A2, PCDHGA6, SLC7A3, MINAR2, LCTL, ARL17B, GCNT2, RP11-51F16.8, RP11-255A11.4, ZNF43, RP11-494K3.2, KCNJ11, ZGRF1, UBE2Q2P2, KCNG3, IL17RD, ZDHHC19, GTF2H2, LHFPL4, RARS2, GDF3, ELOCP33, ONECUT3
